PRC1 complex
Gallus gallus, Gene Ontology annotations

A multiprotein complex that mediates monoubiquitination of lysine residues of histone H2A (lysine-118 in Drosophila or lysine-119 in mammals). The complex is required for stable long-term maintenance of transcriptionally repressed states and is involved in chromatin remodeling.

Identifier: GO:0035102
Synonyms: Polycomb repressive complex 1
Parent terms: is a nuclear ubiquitin ligase complex; is a PcG protein complex
Aspect: cellular component
Evidence codes: IBA biological aspect of ancestor; IEA electronic annotation

Genes annotated directly (3):
- CBX7 (chromobox homolog 7): part of, IEA
- SAMD7 (sterile alpha motif domain containing 7): part of, IEA
- CBX2 (chromobox 2): part of, IEA; IBA

Genes annotated directly: part of, IBA (4):
BMI1, PCGF2, PCGF3, PCGF5

Genes annotated directly: part of, IBA; IEA (5):
CBX8, PCGF6, PHC1, PHC2, PHC3
